Compound: PD141895
Species: Homo sapiens
Database: Probes & Drugs

Targets (4):
- PBRM1 (polybromo 1): cellular pActivity 6.25
- SMARCA2 (SWI/SNF related BAF chromatin remodeling complex subunit ATPase 2): cellular pActivity 7.17
- SMARCA4 (SWI/SNF related BAF chromatin remodeling complex subunit ATPase 4): cellular pActivity 6.0
- VHL (von Hippel-Lindau tumor suppressor): cellular pActivity 7.17
